SC-7898 (CHEK1)
Homo sapiens, Harmonizome dataset NURSA Protein Complexes

Set type: protein complex
Association: protein-protein complex associations by identification of protein in complex recovered using IP-MS
Measurement: protein complex by immuno-precipitation followed by mass spectrometry

Genes (85):
- ACTG1 (actin gamma 1)
- ACTG2 (actin gamma 2, smooth muscle)
- APOE (apolipoprotein E)
- C4B (complement C4B (Chido/Rodgers blood group))
- C7orf25 (chromosome 7 open reading frame 25)
- CAND1 (cullin associated and neddylation dissociated 1)
- CCT8 (chaperonin containing TCP1 subunit 8)
- CHEK1 (checkpoint kinase 1)
- CPXM1 (carboxypeptidase X, M14 family member 1)
- DARS1 (aspartyl-tRNA synthetase 1)
- DCD (dermcidin)
- DDX39A (DExD-box helicase 39A)
- DNAJB2 (DnaJ heat shock protein family (Hsp40) member B2)
- DRC1 (dynein regulatory complex subunit 1)
- DSG1 (desmoglein 1)
- DSP (desmoplakin)
- EEF1A2 (eukaryotic translation elongation factor 1 alpha 2)
- EEF1D (eukaryotic translation elongation factor 1 delta)
- EEF1E1 (eukaryotic translation elongation factor 1 epsilon 1)
- EEF1G (eukaryotic translation elongation factor 1 gamma)
- EPRS1 (glutamyl-prolyl-tRNA synthetase 1)
- ERP29 (endoplasmic reticulum protein 29)
- FADD (Fas associated via death domain)
- FCHO2 (FCH and mu domain containing endocytic adaptor 2)
- GLB1 (galactosidase beta 1)
- GPRASP2 (G protein-coupled receptor associated sorting protein 2)
- HNRNPU (heterogeneous nuclear ribonucleoprotein U)
- HRNR (hornerin)
- HSP90AA1 (heat shock protein 90 alpha family class A member 1)
- HSP90AB1 (heat shock protein 90 alpha family class B member 1)
- HSPA1B (heat shock protein family A (Hsp70) member 1B)
- HSPA2 (heat shock protein family A (Hsp70) member 2)
- HSPA5 (heat shock protein family A (Hsp70) member 5)
- HSPA6 (heat shock protein family A (Hsp70) member 6)
- HSPA8 (heat shock protein family A (Hsp70) member 8)
- HSPB1 (heat shock protein family B (small) member 1)
- IMPA1 (inositol monophosphatase 1)
- ITCH (itchy E3 ubiquitin protein ligase)
- JUP (junction plakoglobin)
- KARS1 (lysyl-tRNA synthetase 1)
- LARS1 (leucyl-tRNA synthetase 1)
- LRRC7 (leucine rich repeat containing 7)
- LRRTM3 (leucine rich repeat transmembrane neuronal 3)
- LYZ (lysozyme)
- MARS1 (methionyl-tRNA synthetase 1)
- NES (nestin)
- NHSL1 (NHS like 1)
- NPEPPS (aminopeptidase puromycin sensitive)
- NT5C3B (5'-nucleotidase, cytosolic IIIB)
- NUMA1 (nuclear mitotic apparatus protein 1)
- OAS2 (2'-5'-oligoadenylate synthetase 2)
- OSBPL9 (oxysterol binding protein like 9)
- PABPC4 (poly(A) binding protein cytoplasmic 4)
- PATL1 (PAT1 homolog 1, processing body mRNA decay factor)
- PDE1C (phosphodiesterase 1C)
- PKD1L1 (polycystin 1 like 1, transient receptor potential channel interacting)
- PKD1L3 (polycystin 1 like 3, transient receptor potential channel interacting)
- PLIN4 (perilipin 4)
- RAB38 (RAB38, member RAS oncogene family)
- RABEP1 (rabaptin, RAB GTPase binding effector protein 1)
- RARS1 (arginyl-tRNA synthetase 1)
- RBBP7 (RB binding protein 7, chromatin remodeling factor)
- RCOR2 (REST corepressor 2)
- RUVBL2 (RuvB like AAA ATPase 2)
- SEC16A (SEC16 homolog A, endoplasmic reticulum export factor)
- SLC2A5 (solute carrier family 2 member 5)
- SLC8A1 (solute carrier family 8 member A1)
- SYCP2L (synaptonemal complex protein 2 like)
- TOP2A (DNA topoisomerase II alpha)
- TPR (translocated promoter region, nuclear basket protein)
- TRIM21 (tripartite motif containing 21)
- TRPC4 (transient receptor potential cation channel subfamily C member 4)
- TTN (titin)
- TUBA1A (tubulin alpha 1a)
- TUBA1C (tubulin alpha 1c)
- TUBA3E (tubulin alpha 3e)
- TUBA4A (tubulin alpha 4a)
- TUBB (tubulin beta class I)
- TUBB2A (tubulin beta 2A class IIa)
- TUBB4B (tubulin beta 4B class IVb)
- TUBB6 (tubulin beta 6 class V)
- UBA52 (ubiquitin A-52 residue ribosomal protein fusion product 1)
- VAMP8 (vesicle associated membrane protein 8)
- VIM (vimentin)
- WRNIP1 (WRN helicase interacting protein 1)
